regulation of transcription regulatory region DNA binding (GO:2000677)
Danio rerio, FishEnrichr library GO Biological Process GeneRIF Predicted zscore

Set type: genes predicted for the term from their co-expression with genes already linked to it

Genes (81):
- stat6 (signal transducer and activator of transcription 6, interleukin-4 induced)
- stat3 (signal transducer and activator of transcription 3 (acute-phase response factor))
- ctsk (cathepsin K)
- ifi30a (IFI30 lysosomal thiol reductase a)
- rpl22 (ribosomal protein L22)
- flna (filamin A, alpha (actin binding protein 280))
- pak2a (p21 protein (Cdc42/Rac)-activated kinase 2a)
- ddit3 (DNA damage inducible transcript 3)
- tlr5a (toll-like receptor 5a)
- irf7 (interferon regulatory factor 7)
- ptbp1a (polypyrimidine tract binding protein 1a)
- cebpa (CCAAT enhancer binding protein alpha)
- trib3 (tribbles pseudokinase 3)
- cd180 (CD180 molecule)
- mmp14b (matrix metallopeptidase 14b (membrane-inserted))
- slc7a7 (solute carrier family 7 member 7)
- myb (MYB proto-oncogene, transcription factor)
- mpx (myeloid-specific peroxidase)
- msna (moesin a)
- entpd1 (ectonucleoside triphosphate diphosphohydrolase 1)
- eif2a (eukaryotic translation initiation factor 2A)
- gadd45aa (growth arrest and DNA damage inducible alpha a)
- krt8 (keratin 8)
- haus3 (HAUS augmin like complex subunit 3)
- naca (nascent polypeptide associated complex subunit alpha)
- mdka (midkine a)
- enpp1 (ectonucleotide pyrophosphatase/phosphodiesterase 1)
- ptpn6 (protein tyrosine phosphatase non-receptor type 6)
- ahr2 (aryl hydrocarbon receptor 2)
- grna (granulin a)
- havcr1 (hepatitis A virus cellular receptor 1)
- scinlb (scinderin like b)
- trpv1 (transient receptor potential cation channel, subfamily V, member 1)
- klf2b (KLF transcription factor 2b)
- rpl22l1 (ribosomal protein L22-like 1)
- rpl5a (ribosomal protein L5a)
- septin9b (septin 9b)
- ak2 (adenylate kinase 2)
- nfkb1 (nuclear factor of kappa light polypeptide gene enhancer in B-cells 1)
- nfkb2 (nuclear factor of kappa light polypeptide gene enhancer in B-cells 2 (p49/p100))
- rac2 (Rac family small GTPase 2)
- gab2 (GRB2 associated binding protein 2)
- igf2b (insulin like growth factor 2b)
- mafba (MAF bZIP transcription factor Ba)
- pmaip1 (phorbol-12-myristate-13-acetate-induced protein 1)
- rgs2 (regulator of G protein signaling 2)
- cd2ap (CD2 associated protein)
- tnfb (tumor necrosis factor b (TNF superfamily, member 2))
- tnfrsf1a (tumor necrosis factor receptor superfamily, member 1a)
- ltbp3 (latent transforming growth factor beta binding protein 3)
- cfl1l (cofilin 1 (non-muscle), like)
- mpeg1.1 (macrophage expressed 1, tandem duplicate 1)
- selp (selectin P)
- hlx1 (H2.0 like homeo box 1)
- il1b (interleukin 1, beta)
- tlr5b (toll-like receptor 5b)
- klf6a (KLF transcription factor 6a)
- cxcr4b (C-X-C motif chemokine receptor 4b)
- cybb (cytochrome b-245 beta chain)
- mmp25b (matrix metallopeptidase 25b)
- fzd2 (frizzled class receptor 2)
- net1 (neuroepithelial cell transforming 1)
- rpl3 (ribosomal protein L3)
- ponzr1 (plac8 onzin related protein 1)
- lyn (LYN proto-oncogene, Src family tyrosine kinase)
- tlr3 (toll-like receptor 3)
- tmsb4x (thymosin beta 4 X-linked)
- snx5 (sorting nexin 5)
- wasb (WASP actin nucleation promoting factor b)
- ybx1 (Y box binding protein 1)
- inpp5d (inositol polyphosphate-5-phosphatase D)
- runx1 (RUNX family transcription factor 1)
- rab1ab (RAB1A, member RAS oncogene family b)
- cap1 (cyclase associated actin cytoskeleton regulatory protein 1)
- nme2b.1 (NME/NM23 nucleoside diphosphate kinase 2b, tandem duplicate 1)
- id3 (inhibitor of DNA binding 3)
- m6pr (mannose-6-phosphate receptor (cation dependent))
- tspan36 (tetraspanin 36)
- dusp6 (dual specificity phosphatase 6)
- rhoaa (ras homolog gene family, member Aa)
- swap70b (switching B cell complex subunit SWAP70b)
